Organism: Homo sapiens
Source: DisGeNET, all sources
Class: Disease or Syndrome

Score 0.3 or more (11):
RYR2 CASQ2 ABCC9 SCN5A LMNA KCNJ2 EPO KCNJ8 NOS3 NPPB TNNT2

Score 0.1 to 0.3 (27):
- FKBP1B (FKBP prolyl isomerase 1B)
- PKP2 (plakophilin 2)
- DSG2 (desmoglein 2)
- DSP (desmoplakin)
- HCN4 (hyperpolarization activated cyclic nucleotide gated potassium channel 4)
- TMEM43 (transmembrane protein 43)
- ACADVL (acyl-CoA dehydrogenase very long chain)
- CACNA1S (calcium voltage-gated channel subunit alpha1 S)
- SLC25A20 (solute carrier family 25 member 20)
- CALM1 (calmodulin 1)
- CALM2 (calmodulin 2)
- CALM3 (calmodulin 3)
- GYG1 (glycogenin 1)
- HLA-DRB1 (major histocompatibility complex, class II, DR beta 1)
- JUP (junction plakoglobin)
- MYH7 (myosin heavy chain 7)
- MYL2 (myosin light chain 2)
- RYR1 (ryanodine receptor 1)
- TPM1 (tropomyosin 1)
- TTN (titin)
- CSRP3 (cysteine and glycine rich protein 3)
- NAA10 (N-alpha-acetyltransferase 10, NatA catalytic subunit)
- TRDN (triadin)
- CTNNA3 (catenin alpha 3)
- NDUFB11 (NADH:ubiquinone oxidoreductase subunit B11)
- BTNL2 (butyrophilin like 2)
- TECRL (trans-2,3-enoyl-CoA reductase like)

Score below 0.1, mostly text-mined (66):
GJA1, CALCR, CALR, KCNH2, SLC6A8, ACE, SCD, EDN1, KCNQ1, SCN4A, ACTN2, ADRB1, AGT, ANK2, ARVD3, CACNA1C, CAD, CTNNB1, CYBB, F5, FABP4, PTK2B, FGF12, FLNC, FUT1,
GNAQ, GNAS, KCNE1, KCNK2, LRP5, MECP2, MSR1, MT-CO2, PDE4B, PLN, POR, PTGS2, PTPN11, REN, RLN2, SCN4B, SKP1, ELOC, ELOB, ELOA, TCF7L2, TGFB3, TJP1, TRPV1, FXR1,
NOS1AP, MTMR11, POU2F3, PART1, KCNIP2, LUC7L3, CHPT1, GOLPH3, FKRP, FSD1, IRX3, DHDDS, FSD1L, MIR145, FUT2BP, MTCO2P12

Disease: Tachycardia, Ventricular
UMLS: C0042514
